GO term: interleukin-1 binding
Species: Homo sapiens
Database: Gene Ontology annotations
Description: Binding to interleukin-1.
Identifier: GO:0019966
Synonyms: IL-1 binding
Parent terms: is a growth factor binding; is a cytokine binding
Child terms with annotated genes: interleukin-1 receptor antagonist activity (3)
Aspect: molecular function
Evidence codes: IDA direct assay; IEA electronic annotation; IPI physical interaction

Genes annotated directly (5):
- IL1R2 (interleukin 1 receptor type 2): enables, IEA
- NLRP7 (NLR family pyrin domain containing 7): enables, IPI with IL1B PMID:15817483
- A2M (alpha-2-macroglobulin): enables, IDA PMID:9714181
- TRIM16 (tripartite motif containing 16): enables, IPI with IL1B PMID:16575408
- HAX1 (HCLS1 associated protein X-1): enables, IDA PMID:11554782

Shown not to apply (1):
- IL1RAPL1 (interleukin 1 receptor accessory protein like 1): enables, IDA PMID:12783849

Further genes annotated to more specific terms (3):
IL1RN IL36RN PXDN
